Organism: Mus musculus
Source: TransmiR v3, ChIP-seq

Level 1: binding at a predicted promoter (28):
mmu-mir-7227 mmu-mir-8097 mmu-mir-3971 mmu-mir-3572 mmu-mir-5136 mmu-mir-3083b mmu-mir-128-1 mmu-mir-6994 mmu-mir-3473c mmu-mir-7658 mmu-mir-695 mmu-mir-706 mmu-mir-12197 mmu-mir-101c mmu-mir-6929 mmu-mir-1955 mmu-mir-7669 mmu-mir-1946b mmu-mir-103-2 mmu-mir-6369 mmu-mir-7055 mmu-mir-6236 mmu-mir-8109 mmu-mir-1931 mmu-mir-7670
mmu-mir-6374 mmu-mir-6936 mmu-mir-5119

Level 2: binding at a promoter supported by high-throughput data (53):
mmu-mir-30c-1, mmu-mir-103-1, mmu-mir-6925, mmu-let-7d, mmu-mir-6999, mmu-mir-3535, mmu-mir-331, mmu-mir-760, mmu-mir-5125, mmu-mir-7026, mmu-mir-3064, mmu-mir-29b-2, mmu-mir-7657, mmu-mir-1291, mmu-mir-7041, mmu-mir-704, mmu-mir-3618, mmu-mir-30e, mmu-mir-3084-1, mmu-mir-7042, mmu-mir-6898, mmu-mir-8112, mmu-mir-151, mmu-mir-5133, mmu-mir-7675,
mmu-mir-301a, mmu-mir-7061, mmu-mir-1306, mmu-mir-7090, mmu-mir-7015, mmu-mir-8092, mmu-let-7f-1, mmu-mir-491, mmu-mir-7089, mmu-mir-6997, mmu-mir-6967-2, mmu-mir-721, mmu-mir-3112, mmu-mir-3569, mmu-mir-7070, mmu-mir-5128, mmu-mir-709, mmu-mir-1927, mmu-mir-7119, mmu-mir-6971, mmu-mir-30c-2, mmu-mir-6920, mmu-mir-6970, mmu-mir-30a, mmu-mir-1b,
mmu-mir-29c, mmu-mir-719, mmu-let-7a-1

Transcription factor: Stra8 (stimulated by retinoic acid gene 8)
